Behcet's disease
Homo sapiens, Enrichr library Rare Diseases AutoRIF ARCHS4 Predictions

Set type: genes associated with a disease
Resource: https://amp.pharm.mssm.edu/geneshot/

Genes (200):
FCGRT, C5AR1, CCR5, GPR84, CYTH1, GRN, CCRL2, ARHGAP4, LILRB2, ARHGAP27, TNFAIP8, PTPN6, CD4, EVI2B, SUSD6, CASP5, SLC43A2, MGAT1, TNFRSF1B, C3AR1, IL17RA, PIM3, ADA2, SQOR, NCKAP1L,
LCP1, ELL, OGFR, STK40, PLEKHO1, RPS6KA1, NCF4, TLR2, MOB3C, NINJ1, MYO9B, CSF2RB, APOBR, IRF9, SIRPA, HCK, ARHGAP30, RAC2, STXBP2, RNF19B, PLEKHO2, PARVG, THEMIS2, LILRB3, CASP4,
PARP10, ITGAX, PTAFR, CEBPB, IFI30, VASP, STAT6, CORO1A, TNFRSF14, SAMSN1, NFKB2, GRAMD1A, PPP1R18, LGALS9, ARRB2, AQP9, ADCY7, ISG20, CD274, ADAM8, TMEM127, SLC15A3, MAN2B1, CTSZ, CD53,
PRKCD, SLAMF7, MSC, IRF1, BCL3, VSIR, SMAP2, ARHGAP45, MX2, NFKB1, GPR132, PARP12, ARHGAP25, RASSF5, HCLS1, ACSL1, LRRC25, AOAH, IL6R, SLC2A6, NCF1, NCF1C, TGFB1, GBP2, TYROBP,
EHD1, HELZ2, EFHD2, DOCK2, GPSM3, LILRB4, HLA-B, MMP19, NCF1B, SOCS3, CD68, PLAUR, VAV1, UNC93B1, TRIM25, ICAM1, NOD2, CDC42SE1, TBXAS1, PFKFB3, CYBA, TAP1, IRF7, HLA-A, TOM1,
CTSS, PILRA, OAS2, RIN3, PLEK, SBNO2, SECTM1, FMNL1, MYO1G, PIK3R5, LSP1, EMILIN2, IL10RA, APBB1IP, TRAF1, CYTH4, TICAM1, LILRB1, MYD88, SIGLEC9, ADGRE2, AMPD3, PLCB2, PTPRE, LCP2,
ZC3H12A, IRF5, DHX58, PPM1M, OSCAR, SELPLG, IFNGR2, MPEG1, MYO1F, FGR, LYN, NFKBIE, ADGRE5, LITAF, TLR8, CD40, RELB, WAS, NCF2, STX11, OASL, SOD2, NPL, APOL3, AP5B1,
PIK3AP1, WIPF1, TCIRG1, NFAM1, STAT5A, FCER1G, GMIP, ELF4, CYBB, TYMP, CCR1, RHOG, ARAP1, SIGLEC1, CLEC4E, LAPTM5, LILRA6, TNF, HLA-E, NLRC5, SPI1, TNFAIP2, TNIP1, FERMT3, ADORA2A
